Organism: Homo sapiens
Source: DisGeNET, all sources
Class: Disease or Syndrome

Score below 0.1, mostly text-mined (15):
- ACP3 (acid phosphatase 3)
- AVP (arginine vasopressin)
- CD68 (CD68 molecule)
- NTRK1 (neurotrophic receptor tyrosine kinase 1)
- REG3A (regenerating family member 3 alpha)
- SOX10 (SRY-box transcription factor 10)
- TP53 (tumor protein p53)
- ASAP2 (ArfGAP with SH3 domain, ankyrin repeat and PH domain 2)
- MRPS30 (mitochondrial ribosomal protein S30)
- PAPOLA (poly(A) polymerase alpha)
- PDAP1 (PDGFA associated protein 1)
- TUSC2 (tumor suppressor 2, mitochondrial calcium regulator)
- ASAP1 (ArfGAP with SH3 domain, ankyrin repeat and PH domain 1)
- MTPAP (mitochondrial poly(A) polymerase)
- GPBAR1 (G protein-coupled bile acid receptor 1)

Disease: Persistent Vegetative State
UMLS: C0242670
